GO term: negative regulation of primary cell septum biogenesis
Species: Candida parapsilosis CDC317
Database: Gene Ontology annotations
Description: Any process that stops, prevents or reduces the frequency, rate or extent of primary cell septum biogenesis.
Identifier: GO:1905757
Parent terms: is a negative regulation of mitotic division septum assembly; is a regulation of primary cell septum biogenesis
Regulates: negatively regulates primary cell septum biogenesis
Aspect: biological process
Evidence codes: IEA electronic annotation

Genes annotated directly (1):
- CDC28 (cyclin-dependent serine/threonine-protein kinase): acts upstream of or within, IEA
